Organism: Homo sapiens
Source: MSigDB 2026.2.Hs, GO biological process

Members (15):
AARS1, ALKBH1, CPEB2, CPEB3, EEF1AKMT1, EEF1AKMT2, EEF2KMT, EIF4A3, EIF5A, METTL18, RACK1, SHFL, SMYD5, SRP9, USP16

Set: GOBP_REGULATION_OF_TRANSLATIONAL_ELONGATION
regulation of translational elongation
Exact source: GO:0006448
